Relations of Homo sapiens DCAF17 in curated interaction databases, through Pathway Commons

DCAF17 interacts with COPS6 (BioGRID) [PMID 19295130]; CUL4A (BioGRID) [PMID 16949367]; CUL4B (BioGRID) [PMID 16949367, 31973889]; DDA1 (IntAct/BioGRID) [PMID 19295130, 20562859]; DDB1 (BioGRID) [PMID 16949367, 35271311]; DSC1 (BioGRID) [PMID 37689310]; FLNA (BioGRID) [PMID 37689310]; HOXB6 (BioGRID) [PMID 33961781]; IPO9 (BioGRID) [PMID 37689310]; KPRP (BioGRID) [PMID 37689310]; PCNP (BioGRID) [PMID 33961781]; PPL (BioGRID) [PMID 37689310]; PREX1 (BioGRID) [PMID 37689310]; RAB40B (IntAct/BioGRID) [PMID 26186194, 28514442, 33961781]; SPATA24 (IntAct/BioGRID) [PMID 28514442, 33961781]; ZMAT3 (IntAct/BioGRID) [PMID 26186194, 28514442, 33961781].
DCAF17 is in a complex with CUL4A (IntAct) [PMID 14681455, 16949367, 29907856]; CUL4B (IntAct) [PMID 14681455, 16949367, 29907856]; DDB1 (IntAct) [PMID 14681455, 16949367, 29907856]; RBX1 (IntAct) [PMID 14681455, 16949367, 29907856].